Disease: hyperlysinemia
Species: Homo sapiens
Database: Rat Genome Database disease ontology annotations
Description: An amino acid metabolic disorder that involves an abnormal increase of lysine in the blood.
Identifier: DOID:9274
Synonyms: AASS-related disorder; familial hyperlysinemia; familial hyperlysinemias; hyperlysinemias; hyperlysinemia type I; Hyperlysinuria With Hyperammonemia
Parent terms: is a Metabolic Brain Diseases, Inborn; is a amino acid metabolic disorder
Child terms with annotated genes: Lysine Intolerance (1)
Evidence codes: EXP inferred from experiment; IAGP association of genotype and phenotype

Genes annotated directly (3):
- AASS (aminoadipate-semialdehyde synthase): EXP from CTD; IAGP from ClinVar; IAGP from OMIM; 4 more
- NADK2 (NAD kinase 2, mitochondrial): IAGP from ClinVar PMID:25741868
- SLC7A2 (solute carrier family 7 member 2): IAGP from ClinVar PMID:25741868
